X-linked mental retardation Gustavson type
Homo sapiens, Rat Genome Database disease ontology annotations

A syndromic X-linked intellectual disability that is characterized by intrauterine growth retardation, microcephaly, hypotonia, and severe global developmental delay, usually resulting in death in infancy or early childhood that has material basis in hemizygous mutation in the RBMX gene on chromosome Xq26.

Identifier: DOID:0081123
Synonyms: GUST; Gustavson syndrome; Gustavson type of X-linked syndromic intellectual developmental disorder; intellectual developmental disorder with optic atrophy, deafness, and seizures; intellectual developmental disorder, X-linked syndromic, Gustavson type; Mental retardation with optic atrophy, deafness, and seizures
Parent terms: is a syndromic X-linked intellectual disability; is a visual epilepsy; is a optic atrophy; is a Deafness
Evidence codes: EXP inferred from experiment; IAGP association of genotype and phenotype

Genes annotated directly (1):
- RBMX (RNA binding motif protein X-linked): EXP from CTD; IAGP from OMIM
